regulation of peptide transport (GO:0090087)
Caenorhabditis elegans, WormEnrichr library Coexpression Predicted GO Biological Process 2018

Set type: genes predicted for the term from their co-expression with genes already linked to it

Genes (199):
aagr-1, aagr-2, aat-5, abhd-3.1, abt-4, abts-3, ace-2, acl-7, acox-1.5, acox-1.6, act-5, aldo-1, amt-3, amt-4, apy-1, asb-2, asg-2, asp-2, asp-5, bar-1, bas-1, bcat-1, bckd-1B, C01B10.3, C18B2.5,
C26B9.5, C31H5.6, cab-1, cal-4, camt-1, cccp-1, cdka-1, cdr-2, ceh-14, ceh-18, cept-1, cha-1, ckr-2, clc-1, cnnm-2, cpz-2, ctsa-2, ctsa-3.1, daf-22, daf-37, daf-5, dgk-1, dhcr-24, dhod-1, dhs-28,
dop-1, dpyd-1, dyn-1, eat-4, eat-6, egl-10, egl-21, egl-3, egl-47, egl-8, elo-2, elo-5, elo-6, endu-2, ets-9, F21D12.3, F35C8.5, F56F10.1, faah-1, fbl-1, flp-1, flp-20, flp-22, flp-7, fut-8,
gas-1, gba-1, gba-4, gbb-1, gbb-2, gcp-2.1, gcy-28, got-1.2, gpa-14, gpa-3, gpa-7, gpcp-1, gpd-2, gta-1, gtl-1, haf-4, haf-9, hif-1, hpd-1, hyl-2, ida-1, inx-16, jnk-1, K09E9.4, K12H4.7,
kcc-2, kcnl-2, kin-1, kin-2, klu-2, lgc-30, lgc-41, lgc-50, lgc-56, lin-18, lin-2, mans-2, marc-5, mbl-1, mgl-2, mlt-7, mrp-1, mrps-18B, ncx-4, nep-2, nhr-8, nhx-8, nkb-1, nkb-3, nlp-1,
nlp-40, npr-28, npr-3, nstp-2, oatr-1, pbo-4, pbo-5, pcp-1, pcp-2, pcp-3, pcp-4, pde-1, pde-3, pde-4, pde-6, pdfr-1, pept-1, pept-3, pgp-12, pgp-3, ptl-1, pxl-1, qui-1, R07E3.1, R102.4,
rab-3, rhr-1, rig-6, rimb-1, saeg-1, sek-4, sgk-1, slc-36.2, slo-2, sma-5, smp-2, snt-3, snt-5, spl-1, spp-3, spp-5, sptl-1, strt-10, sulp-7, swt-7, T16G12.1, tag-123, tax-6, tdo-2, tmem-135,
tom-1, tpa-1, trak-1, trk-1, trp-2, tyra-3, ubc-21, unc-18, unc-2, unc-43, unc-64, unc-7, unc-9, vha-1, vha-16, vha-20, vha-4, vha-6, Y16B4A.2, Y32F6A.4, Y32F6B.1, Y47G6A.19, Y7A5A.1, zipt-2.1
